# rubber band

Organism: Caenorhabditis elegans
Source: WormBase phenotype annotations

When prodded on the head, worm contracts and then relaxes along its entire body without moving backwards, compared to a control worm which contracts its anterior end and backs away in response to prodding.

Genes whose perturbation gives this phenotype (4):
- sup-10 (Putative potassium channel regulatory protein sup-10): (allele) WBPaper00002305
- sup-9 (Two pore potassium channel protein sup-9): (allele) WBPaper00036021
- twk-18 (TWiK family of potassium channels protein 18): (allele) WBPaper00002305
- unc-93 (Putative potassium channel regulatory protein unc-93): (allele) WBPaper00002305; (allele) WB:WBVar00089318

Identifier: WBPhenotype:0000514
Synonyms: rubberband
Parent terms: is a mechanosensation variant
